# cellular response to gamma radiation (GO:0071480)

Organism: Rattus norvegicus
Source: miEAA, GO Annotations indirect mature

microRNAs (10):
- rno-miR-30a-5p
- rno-miR-30c-5p
- rno-miR-30b-5p
- rno-miR-25-3p
- rno-miR-34a-5p
- rno-miR-181a-5p
- rno-miR-378a-5p
- rno-miR-92b-3p
- rno-miR-98-5p
- rno-miR-378a-3p
